# sterol metabolic process

Organism: Canis lupus familiaris
Source: Gene Ontology annotations
Aspect: biological process
Evidence codes: IEA electronic annotation

The chemical reactions and pathways involving sterols, steroids with one or more hydroxyl groups and a hydrocarbon side-chain in the molecule.

Genes annotated directly: involved in, IEA (11):
AADAC, ARV1, CYP26A1, CYP26B1, CYP26C1, CYP7A1, EBP, EBPL, GBA1, HSD17B7, MVK

Further genes annotated to more specific terms (52):
A0A8I3PBT3, A0A8I3Q042, ABCA1, ABCA5, ANGPTL3, APOA1, APOA4, APOA5, APOB, APOE, APOF, CLN6, CLN8, CYP11A1, CYP11B1, CYP1A2, CYP24A1, CYP27A1, CYP27B1, CYP27C1, CYP46A1, DHCR24, DHCR7, ERLIN1, ERLIN2,
FDFT1, FDPS, FDXR, G6PD, GBA2, HMGCR, HMGCS1, IDI1, INSIG1, INSIG2, LBR, LIPE, LOC102153215, LOC102154725, LSS, MVD, NSDHL, PIP4P1, PMVK, SC5D, SCAP, SOAT1, SOAT2, SQLE, STAR,
SULT2B1, TM7SF2

Identifier: GO:0016125
Synonyms: sterol metabolism
Parent terms: is a steroid metabolic process
Child terms with annotated genes: cholesterol metabolic process (53); sterol biosynthetic process (26); sterol catabolic process (2); zymosterol metabolic process (15)
